hypertrophic cardiomyopathy 1
Mus musculus, Alliance of Genome Resources disease annotations

A familial hypertrophic cardiomyopathy that has material basis in heterozygous mutation in the MYH7 gene on chromosome 14q12.

Identifier: DOID:0110307
Synonyms: ASH; asymmetric septal hypertrophy; cardiomyopathy, familial hypertrophic 1; CARDIOMYOPATHY, HYPERTROPHIC, MIDVENTRICULAR, DIGENIC; CMH; CMH1
Parent terms: is a familial hypertrophic cardiomyopathy
Evidence codes: IEA electronic annotation; TAS traceable author statement

Associated genes (3):
- Cav3 (caveolin 3): implicated via orthology, IEA based on CAV3 (Hsa)
- Myh6 (myosin, heavy polypeptide 6, cardiac muscle, alpha): implicated, TAS (Myh6<em1(MYH7*R403Q)Eno>) PMID:36797478
- Myh7 (myosin, heavy polypeptide 7, cardiac muscle, beta): implicated via orthology, IEA based on MYH7 (Hsa)
